Organism: Homo sapiens
Source: ChEA3 tissue library, retina
Content: genes co-expressed with the factor in samples of this tissue

Co-expressed genes (300):
RP5-930J4.5 KB-1907C4.2 SCGB2B3P IL3 VSTM1 TGM4 HTR5BP ALOX12P1 UBE2V1P1 F2 RPA4 OR7E128P OASL RP11-642D6.1 LSM6P2 NOCT C20orf144 MTND5P26 RP11-368J21.3 AC023283.1 MICAL2 XXBAC-BPG111L9.8 MARK2P8 DPRXP5 RPL23P4
RP11-119D9.4 RP11-241M13.2 CTC-327F10.1 COX7BP2 ACTL11P RP4-700A9.1 MTND5P15 ORM1 RP11-403I13.9 RP11-184I16.3 RP11-220I1.4 RP4-603I14.3 SPDYE5 FANCD2OS RPL7L1P3 RP11-402G3.6 RP11-759F5.1 TIMM9P1 RP11-462D18.2 DPRXP3 HSPD1P10 RP11-361M10.3 RP11-571F15.2 RPS26P30 PGC
RP11-417D4.1 KRT18P57 TMEM267 OR10V1 ADAM30 ZNF33BP1 RBMY2QP RP11-557F20.2 ARID3C AC011999.1 CIMAP1A IGKV1D-17 H2BC1 RP11-74M13.5 OR4F4 RP11-18B3.3 RP11-513D4.1 TSPAN16 SNX18P12 RP4-666O22.3 CTA-313A17.5 RP11-744K17.8 RP11-132J14.3 RP11-203M5.6 RP11-20B24.3
RP5-879K22.1 OR10J6P MRPL57P3 RP11-1137G4.4 IGKV2OR2-1 RP11-432M8.1 MYO19 TXNP5 RP11-690D19.4 SPDYE2 FKBP1AP2 LLNLR-271C9.1 RP11-512N21.1 COPS5P1 CLECL1 RPIAP1 NDUFB4P11 RP11-93I21.2 SPATA16 TRAJ58 TPM3P2 MTND6P33 CTD-2200P10.3 RP11-375N9.2 ALOXE3
IGKV3OR22-2 KB-1572G7.4 OR6R1P RP11-359H3.4 TREML4 BMS1P11 OR8U3 RP11-697N18.2 NLRP5 RP11-74M13.6 FXNP1 AHCYP7 RP11-265B8.5 TMCC1P1 RP6-127F18.2 RP4-612B18.3 MTND6P18 RP11-692E14.1 TRAV10 NUTF2P8 AC008984.7 RP11-360A9.3 RAB11AP2 RP11-561N12.2 OR9S24P
OR2AH1P RP1-272E8.2 RP5-859I17.3 TAS2R41 RAC1P3 CES1P2 UGT2B25P RP11-404E12.1 RPL12P36 GP9 TRAV35 OR1I1 CPN1 IL9RP2 HMGB1P38 RP11-294C11.7 RP11-37J13.1 SPDYE21 RP3-491M17.1 AC006499.7 GOLGA8UP RAC1P6 MTCO2P23 LIPN FAM166AP9
PRELID3BP2 TULP3P1 XAGE1A OR7E163P OR1A1 RP13-644M16.4 TOMM22P1 CTB-23I7.3 AC092570.4 OR1X5P DEFB127 RP11-115A15.4 RFPL4AP6 BPIFA2 IGKV3-25 NUTF2P5 OR2AS2P AC098817.5 OR7E37P CATSPERD RP11-19P22.6 RP11-366M4.18 RP11-397K18.1 RP11-622A1.1 RP11-529G21.3
SIGLEC21P IFNL1 RP5-1024G6.9 MTCO2P32 TRAV4 GU182343.1 RP11-793H4.1 TSPY12P OR2J3 RP11-436P7.1 RP11-137D19.1 NOTCH2P1 MAS1LP2 TRAV27 AC018880.1 SPANXN5 AC005626.3 IGHVIII-26-1 OR2V2 U82671.8 RUFY4 AC011233.2 RP11-275N1.3 MTND3P24 RP11-109F19.1
CDY14P CDY23P CTB-83J4.3 RP3-378P9.1 SNRPD2P2 RP11-453O22.1 EEF1GP4 S100A12 SASH3 CALR4P CTD-2218K11.3 AP000351.4 KRTAP19-9P SSX14P ZACNP1 OR13D2P KRT18P35 RP11-187E13.3 CLUHP11 SERBP1P2 LILRP2 OR8B3 MTND1P30 USP9YP6 OR1X1P
VN1R40P DNAJA1P1 FGF6 TRIM51DP AC007967.4 HLA-DQB3 IGHVII-49-1 RP11-272G22.1 TRGJP1 APOOP2 RP11-245G13.1 DEFB136 MEP1AP4 OR5H2 HMGB1P18 PRSS3P1 RP11-670N15.2 OR4A21P MTCO2P33 AC093084.1 RP11-241N4.2 AC009263.2 PRG3 SLC6A21P CDY20P
RPS29P28 RP11-193H5.9 RP11-536C10.19 ABCG8 RP11-80F22.16 RP11-578F21.6 NDUFB4P7 ATP5MGP5 CTA-125H2.3 RP3-377O6.2 RP11-609L3.2 NPM1P51 RP11-513D4.3 EIF4A2P5 RP11-754I20.1 RP5-884C9.3 OR52A5 AK6P1 RPL21P66 OSBPL9P1 OR4R3P CTD-2593A12.3 OR4A6P OR5H7P RPL12P46
AC012075.1 OR5BA1P UBTFL8 OR2W5 RP11-325L12.3 MTCO1P54 RP11-332E19.1 FAM197Y1P CTD-3093B17.2 RP11-370P15.1 AC092638.2 IGKV3D-11 OR5M12P RP11-762J3.1 RP3-340H11.2 SLC35G4 RP11-603B13.1 TNP1 KRT84 OR8H3 AC092106.2 AC003958.6 VWDE RP1-128M12.3 RP11-572H4.1

Transcription factor: SEBOX (SEBOX homeobox)
